system process
Mus musculus, Gene Ontology annotations

A multicellular organismal process carried out by any of the organs or tissues in an organ system. An organ system is a regularly interacting or interdependent group of organs or tissues that work together to carry out a biological objective.

Identifier: GO:0003008
Synonyms: organ system process
Parent terms: is a multicellular organismal process
Child terms with annotated genes: muscle system process (327); circulatory system process (522); renal system process (133); respiratory system process (41); excretion (33); digestive system process (86); nervous system process (2570); endocrine process (51)
Aspect: biological process
Further genes annotated only to more specific terms: 3153
Evidence codes: IEA electronic annotation

Genes annotated directly: involved in, IEA (78):
Or56b1, Or51a7, Or51d1, Or51e1, Or51q1, Or51g1, Or56a41, Or51f1e, Or51ac3, Or51f23, Trpv1, Or51ah3, Or51m1, Or56a5, Or51e2, Or51r1, Or51i1, Or51a5, Or51v14, Or51f5, Tbc1d8, Or51b6, Or56b2, Or51i2, Or51h1,
Or51s1, Cacna1s, Or56b35, Or51ab3, Or51v8, Itga3, Or51f1d, Cacna1b, Or51f1, Tbc1d9, Or51k1, Cacna1c, Or51f2, Or51k2, Cacna1g, Or51a8, Or51a39, Bdkrb2, Or51b4, Or51a24, F11r, Or56b1b, Htr4, Trpv4, Or51t4,
Or51p1, Or51f23b, Or56a3b, Or51b6b, Or51b17, Or51aa5, Or51a43, Or56b34, Or51ag1, Cacna1a, Or56a3, Or51af1, Or51a6, Or51a25, Or51h5, Or51ai2, Trpa1, Or51l14, Or51a10, Or56a4, Tbc1d9b, Or51aa2, Or51g2, Or51q1c, Nos1,
Or51l4, Cacna1e, Cacna1i
